PMC10335698-pone.0285806.s007.xlsx-DMKN-shRNA KD Vs ShSrc-Unnamed 1 AR
Homo sapiens, Enrichr library Rummagene transcription factors

Study: PMC10335698
Set type: gene sets mined from supplementary tables of open-access papers
Resource: https://rummagene.com/

Genes (116):
UBE2B, ETDA, CAPZA3, APOO, OR51F1, H2AC18, YIPF2, ATP5ME, FOSL2, PTPN20, FZD4, DKK4, H2AC19, MBNL2, CCR10, TYW5, PPP2R2D, PIM2, PIGW, PDAP1, ERH, ETDB, BUD31, MID1IP1, GPR3,
TCL1A, EEF1E1, ALG10B, ETDC, GPD1L, MRPS18B, P4HA1, ZKSCAN8, LHFPL6, FAM171A2, DNAJC19, VCPKMT, PPP1CA, GFOD2, GGACT, TEX264, ALG10, NDUFB3, ZRANB3, TMEM38B, KLHL28, PTPN11, FNIP2, MAPK1, COXFA4L2,
CHRNA6, CCS, RFX4, NAPG, MBD3, RHOJ, LPL, KCND1, POLDIP3, GLYCTK, OR2H1, LY6G5B, IFT46, LRRTM1, ZC3H6, KDELR1, ACY1, CRYBA1, METTL3, ARHGEF9, NONO, TRA2B, CDC37L1, BUB3, RNF207,
LGSN, INHBA, NDUFB1, ZBTB3, TMEM255B, FCER1G, ADM, ZNF704, TUBA8, ESRP2, USP46, GMFG, TCF21, FLYWCH2, TIMP4, ZBTB18, MEX3A, ZNF136, PPIL3, DDRGK1, GOLM2, KCTD12, TRIM40, CCDC142, LACTB2,
PACSIN1, CLPSL2, LZTFL1, ACTRT2, DND1, ZNF248, OR51D1, DNAJC5G, TMEM163, SHISA5, UBXN2B, NSMCE2, VPS4A, DPYSL3, RSPO4, MOSPD3
